# dermatan sulfate proteoglycan metabolic process

Organism: Bos taurus
Source: Gene Ontology annotations
Aspect: biological process
Evidence codes: IBA biological aspect of ancestor

The chemical reactions and pathways involving dermatan sulfate proteoglycans, which consist of a core protein linked to a dermatan sulfate glycosaminoglycan. The dermatan sulfate chain is composed of the repeating disaccharide unit beta-(1,4)-D-hexuronic acid-beta-(1,3)-N-acetyl-D-galactosamine. The former can be a mixture of sulfated and nonsulfated D-glucuronic and L-iduronic acids, and the latter can be O-sulfated.

Genes annotated directly (2):
- DSEL (dermatan sulfate epimerase like): involved in, IBA
- DSE (dermatan sulfate epimerase): involved in, IBA

Further genes annotated to more specific terms (6):
- B3GALT6 (beta-1,3-galactosyltransferase 6)
- CHST12 (carbohydrate sulfotransferase 12)
- HEXA (hexosaminidase subunit alpha)
- IDS (iduronate 2-sulfatase)
- IDUA (alpha-L-iduronidase)
- UST (uronyl 2-sulfotransferase)

Identifier: GO:0050655
Synonyms: chondroitin sulfate B proteoglycan metabolic process; chondroitin sulfate B proteoglycan metabolism; dermatan sulfate proteoglycan metabolism; dermatan sulphate proteoglycan metabolic process; dermatan sulphate proteoglycan metabolism
Parent terms: is a proteoglycan metabolic process
Child terms with annotated genes: dermatan sulfate proteoglycan catabolic process (3); dermatan sulfate proteoglycan biosynthetic process (3)
